Gene set: Increased IgE level
Species: Homo sapiens
Database: Enrichr library DisGeNET
Set type: genes associated with a disease
Resource: https://www.disgenet.org

Genes (11):
- KRT9 (keratin 9)
- TYK2 (tyrosine kinase 2)
- KRT1 (keratin 1)
- GPC3 (glypican 3)
- GPC4 (glypican 4)
- CDSN (corneodesmosin)
- STAT3 (signal transducer and activator of transcription 3)
- DOCK8 (dedicator of cytokinesis 8)
- ADA (adenosine deaminase)
- WAS (WASP actin nucleation promoting factor)
- SPINK5 (serine peptidase inhibitor Kazal type 5)
